# V5R.pppp

Organism: Caenorhabditis elegans
Source: Alliance of Genome Resources curated wild-type expression

post-embryonic cell of pedigree V5R.pppp

Genes expressed here (1):
- lin-42 (PAS domain-containing protein;Period protein homolog lin-42): (Nematoda Life Stage, in situ reporter) PMID:10550049

Identifier: WBbt:0007472
Parent terms: is a post-embryonic cell
